# cyclin/CDK positive transcription elongation factor complex

Organism: Sus scrofa
Source: Gene Ontology annotations
Aspect: cellular component
Evidence codes: IBA biological aspect of ancestor; IEA electronic annotation

A transcription elongation factor complex that facilitates the transition from abortive to productive elongation by phosphorylating the CTD domain of the large subunit of DNA-directed RNA polymerase II, holoenzyme. Contains a cyclin and a cyclin-dependent protein kinase catalytic subunit.

Genes annotated directly (7):
- CDK13 (cyclin dependent kinase 13): part of, IBA
- CCNK (cyclin K): part of, IBA
- SNW1 (SNW domain containing 1): colocalizes with, IEA
- CCNT2 (cyclin T2): part of, IBA; IEA
- RB1 (RB transcriptional corepressor 1): colocalizes with, IEA
- CCNT1 (cyclin T1): part of, IBA; IEA
- CDK12 (cyclin dependent kinase 12): part of, IBA

Identifier: GO:0008024
Parent terms: is a transcription elongation factor complex; is a nuclear cyclin-dependent protein kinase holoenzyme complex; is a carboxy-terminal domain protein kinase complex
Child terms with annotated genes: P-TEFb complex (1)
